# Dysembryoplastic neuroepithelial tumor

Organism: Homo sapiens
Source: Enrichr library Rare Diseases AutoRIF ARCHS4 Predictions
Set type: genes associated with a disease
Resource: https://amp.pharm.mssm.edu/geneshot/

Genes (200):
MYO5A, FAM131B, LRP1, HIPK2, RIMS3, CALM3, DNAJB2, PPP2R5B, NFE2L1, FSCN1, KHSRP, PTPN11, GPRC5B, DLG4, KLC2, STX1B, MAP4K4, TUBB4A, AP2M1, BRSK1, FBXL19, CCAR2, ARHGEF25, LGI3, ANKRD52,
PTPRS, DCTN1, KCNQ2, MEGF8, ARHGEF11, ABR, MLLT1, RAB6B, MAP4, KIF5A, FUBP3, MBP, CLPTM1, DNM1, KCNJ10, CORO2B, PLEKHM2, PPFIA3, QKI, THRA, KCNJ9, MTSS2, LLGL1, GPC1, GNL1,
PLXNA1, OLFM2, MAP1A, HS6ST1, SEC61A1, FAM168A, DYNC1LI2, ATP1A3, FAM168B, YWHAG, NDRG2, ABL1, GNAO1, ARHGAP35, SENP3, STRN4, CIC, ARHGAP21, ARF3, AGAP1, TTYH3, TNPO2, GANAB, PPP3R1, KIF3C,
LRIG1, SYNGAP1, THY1, MAPK8IP1, PKD1, TIMP2, DYNC1H1, PAQR6, CLIP2, SKI, DNAJC5, GIT1, NACC1, CACNG7, PTMS, DCLK2, PRRC2A, ZCCHC24, SLC22A17, GAS7, LMTK3, TRIO, KIF1B, NRXN2, IGSF8,
RUSC2, EPB41L1, CENPB, ADGRB2, DAB2IP, ATN1, APLP1, PLEKHB1, ATRN, ACAP3, TPPP, ARNT2, ARHGEF17, CTIF, NDST1, CDC50A, GDI1, TMEM151B, NLGN2, FMNL2, SREBF2, CLIP3, PLXNB3, PDZD4, NDFIP1,
B4GALNT4, ZC3H7B, MTURN, YWHAH, BCAR1, TAOK2, SCD5, SYT11, DGCR2, DCLK1, CLSTN3, SCRN1, SORT1, MPRIP, CADM3, ARL8A, ADGRL1, SCAF1, NCDN, MINK1, NFIX, GTF2IP4, APP, DIRAS1, B3GAT1,
CD81, BTBD2, NACC2, SBF1, ABCA2, STMN3, SPTBN1, AP3D1, AP2B1, STXBP1, CDC42BPB, GNB1, ADD1, ATXN7L3, PTPA, ADORA1, PIP5K1C, HDLBP, ATP9A, SNPH, PCDHGC3, NCS1, DYNLL2, SLC25A23, KIF1A,
GPR107, CADM4, CNTNAP1, DENND5A, FAIM2, RP5-1187M17.10, NYAP1, PI4KA, NCOR2, AGAP3, BCL2L2, DKK3, ASPNAT, USP5, HCN2, PRRC2B, DAAM2, ITM2C, SPTAN1, GABBR1, SPOCK1, SCAMP5, PAFAH1B1, MTCL2, SELENON
